microRNA set: PPP1R3F
Species: Homo sapiens
Database: miEAA, miRTarBase mature

microRNAs (10):
hsa-miR-4436b-5p, hsa-miR-520f-5p, hsa-miR-548az-5p, hsa-miR-548n, hsa-miR-548t-5p, hsa-miR-6509-3p, hsa-miR-6777-3p, hsa-miR-6795-3p, hsa-miR-6826-3p, hsa-miR-6887-3p
